Organism: Sus scrofa
Source: miEAA, miRBase Seed family mature

microRNAs (1):
- ssc-miR-542-3p

microRNA set: GUGACAG
